Organism: Drosophila melanogaster
Source: Alliance of Genome Resources curated wild-type expression

Genes expressed here (1):
- Dh44 (Diuretic hormone 44): (adult stage, in situ reporter) PMID:29043393; (adult stage, in situ reporter) PMID:26896569; 1 more

Structure: adult Dh44 neuron of ventral nerve cord
DH44-expressing neuron with a cell body located in the adult ventral nerve cord. Clusters are present in the prothoracic, mesothoracic and abdominal ganglia. Fewer of these cells exist in the adult than in the larva and pupa.
Identifier: FBbt:00047135
Synonyms: adult DH44 neuron of thoracico-abdominal ganglion; adult DH44 neuron of ventral nervous system
Parent terms: is a Dh44 neuron; is a adult neurosecretory neuron; is a adult peptidergic neuron; is a adult VNC neuron
